regulation of viral genome replication
Sus scrofa, Gene Ontology annotations

Any process that modulates the frequency, rate or extent of viral genome replication.

Identifier: GO:0045069
Parent terms: is a regulation of viral life cycle
Regulates: regulates viral genome replication
Child terms with annotated genes: positive regulation of viral genome replication (18); negative regulation of viral genome replication (34); regulation of single stranded viral RNA replication via double stranded DNA intermediate (6)
Aspect: biological process
Evidence codes: IEA electronic annotation; ISS sequence or structural similarity

Genes annotated directly (2):
- KDSR (3-ketodihydrosphingosine reductase): involved in, IEA
- PPIA (peptidylprolyl isomerase A): involved in, ISS; IEA

Further genes annotated to more specific terms (51):
- A0A287A3I4
- A0A5G2QA15
- A0A8D1IP51
- ADAR (adenosine deaminase RNA specific)
- ADARB1 (adenosine deaminase RNA specific B1)
- AICDA (activation induced cytidine deaminase)
- BANF1 (barrier to autointegration nuclear assembly factor 1)
- CXCL8 (C-X-C motif chemokine ligand 8)
- DDX3X (DEAD-box helicase 3 X-linked)
- FAM111A (FAM111 trypsin like peptidase A)
- FKBP6 (FKBP prolyl isomerase family member 6 (inactive))
- HACD3 (3-hydroxyacyl-CoA dehydratase 3)
- HMGA2 (high mobility group AT-hook 2)
- IFIH1 (interferon induced with helicase C domain 1)
- IFIT5 (interferon induced protein with tetratricopeptide repeats 5)
- IFITM1 (interferon-induced transmembrane protein 1)
- IFNB1 (interferon beta 1)
- ILF3 (interleukin enhancer binding factor 3)
- ISG15 (ISG15 ubiquitin like modifier)
- ISG20 (interferon stimulated exonuclease gene 20)
- LOC100519082 (interferon-induced transmembrane protein 1)
- LOC100626247 (interferon-induced transmembrane protein 1-like)
- LOC102161418 (uncharacterized LOC102161418)
- MAVS (mitochondrial antiviral signaling protein)
- MX1 (MX dynamin like GTPase 1)
- N4BP1 (NEDD4 binding protein 1)
- NOTCH1 (notch receptor 1)
- NR5A2 (nuclear receptor subfamily 5 group A member 2)
- OAS1 (2'-5'-oligoadenylate synthetase 1)
- OAS2 (2'-5'-oligoadenylate synthetase 2)
- OASL (2'-5'-oligoadenylate synthetase like)
- PABPC1 (poly(A) binding protein cytoplasmic 1)
- PDE12 (phosphodiesterase 12)
- PKN2 (protein kinase N2)
- PLSCR1 (phospholipid scramblase 1)
- PPID (peptidylprolyl isomerase D)
- PROX1 (prospero homeobox 1)
- RAD23A (RAD23 homolog A, nucleotide excision repair protein)
- RNASEL (ribonuclease L)
- RSAD2 (radical S-adenosyl methionine domain containing 2)
- SHFL (shiftless antiviral inhibitor of ribosomal frameshifting)
- SLPI (secretory leukocyte peptidase inhibitor)
- SRPK1 (SRSF protein kinase 1)
- TARBP2 (TARBP2 subunit of RISC loading complex)
- TMEM39A (transmembrane protein 39A)
- TNF (tumor necrosis factor)
- TOP2A (DNA topoisomerase II alpha)
- TRIM6 (tripartite motif containing 6)
- VAPB (VAMP associated protein B and C)
- ZC3HAV1 (zinc finger CCCH-type containing, antiviral 1)
- ZNFX1 (zinc finger NFX1-type containing 1)
